GO term: positive regulation of osteoclast development
Species: Mus musculus
Database: Gene Ontology annotations
Description: Any process that activates or increases the frequency, rate or extent of osteoclast development.
Identifier: GO:2001206
Synonyms: positive regulation of osteoclast cell development
Parent terms: is a positive regulation of osteoclast differentiation; is a regulation of osteoclast development
Regulates: positively regulates osteoclast development
Aspect: biological process
Evidence codes: IDA direct assay; IMP mutant phenotype

Genes annotated directly (5):
- Gpr68 (G protein-coupled receptor 68): acts upstream of or within, IMP (positively regulates osteoclast development) PMID:19479052
- Ninj1 (ninjurin 1): involved in, IMP PMID:30700695
- Slc9b2 (solute carrier family 9, subfamily B (NHA2, cation proton antiporter 2), member 2): acts upstream of or within, IDA PMID:18269914
- Tnfsf11 (tumor necrosis factor (ligand) superfamily, member 11): acts upstream of or within, IDA PMID:18269914; IDA PMID:22437732; IDA PMID:23980096
- Tyrobp (TYRO protein tyrosine kinase binding protein): involved in, IMP PMID:14969392
